Organism: Homo sapiens
Source: HGNC gene groups

Members (2):
- TLK1
- TLK2

Gene group: Tousled like kinase family (TLK)
The Tousled like kinases (TLKs) are an evolutionarily conserved family of serine-threonine kinases that have been implicated in DNA replication, DNA repair, transcription, chromatin structure, viral latency, cell cycle checkpoint control and chromosomal stability in various organisms. References: PMID:31302748.
Identifier: HGNC group 3702
